positive regulation of mesenchymal stem cell differentiation
Rattus norvegicus, Gene Ontology annotations

Any process that activates or increases the frequency, rate or extent of mesenchymal stem cell differentiation.

Identifier: GO:2000741
Parent terms: is a positive regulation of stem cell differentiation; is a regulation of mesenchymal stem cell differentiation
Regulates: positively regulates mesenchymal stem cell differentiation
Aspect: biological process
Evidence codes: IEA electronic annotation; ISO sequence orthology; ISS sequence or structural similarity

Genes annotated directly (5):
- Ltbp3 (latent transforming growth factor beta binding protein 3): involved in, IEA; ISO
- Nr6a1 (nuclear receptor subfamily 6, group A, member 1): involved in, IEA; ISO
- Sox5 (SRY-box transcription factor 5): involved in, IEA; ISO
- Sox6 (SRY-box transcription factor 6): involved in, ISO
- Sox9 (SRY-box transcription factor 9): involved in, ISS; IEA; ISO
